Organism: Xenopus laevis
Source: Xenbase phenotype annotations

Genes whose perturbation gives this phenotype (6):
- dyrk1a.L (dual specificity tyrosine-(Y)-phosphorylation regulated kinase 1A L homeolog): morpholino injection PMID:31263215
- tsc1.S (TSC complex subunit 1 S homeolog): morpholino injection PMID:24733901
- pax8.S (paired box 8 S homeolog): morpholino injection PMID:25446030
- pax8.L (paired box 8 L homeolog): morpholino injection PMID:25446030
- tsc1.L (TSC complex subunit 1 L homeolog): morpholino injection PMID:24733901
- dyrk1a.S (dual specificity tyrosine-(Y)-phosphorylation regulated kinase 1A S homeolog): morpholino injection PMID:31263215

Phenotype: abnormal proximal tubule morphology
Any unspecified morphological anomaly of the proximal tubule, such as, for example, abnormal shape or colour.
Identifier: XPO:0102647
Synonyms: abnormal morphology of proximal tubule
